Organism: Schizosaccharomyces pombe
Source: PomBase single-locus phenotype annotations

Genes whose perturbation gives this phenotype (1):
- cid14 (TRAMP complex poly(A) polymerase subunit Cid14): cid14delta (deletion, gel electrophoresis) PMID:16478992

Phenotype: normal polyadenylated 5S rRNA level
A cell phenotype observed in the vegetative growth phase of the life cycle in which the amount of polyadenylated 5S rRNA measured in a cell is normal (i.e. indistinguishable from wild type).
Identifier: FYPO:0004682
Synonyms: normal polyadenylated 5S rRNA level during vegetative growth; normal polyadenylated 5S rRNA transcript level
Parent terms: is a normal rRNA or precursor level
